# Golgi cis cisterna membrane

Organism: Macaca mulatta
Source: Gene Ontology annotations
Aspect: cellular component
Evidence codes: IBA biological aspect of ancestor; IEA electronic annotation

The lipid bilayer surrounding any of the thin, flattened compartments that form the cis portion of the Golgi complex.

Genes annotated directly (2):
- SLC30A5 (solute carrier family 30 member 5): is active in, IBA | located in, IEA
- SLC30A7 (solute carrier family 30 member 7): is active in, IBA | located in, IEA

Identifier: GO:1990674
Synonyms: cis-Golgi cisterna membrane; Golgi apparatus cis cisterna membrane
Parent terms: is a Golgi cisterna membrane; part of Golgi cis cisterna
